Organism: Homo sapiens
Source: GenCC gene-disease validity submissions

Genes (1):
- PCSK9 (proprotein convertase subtilisin/kexin type 9): definitive (autosomal dominant, Ambry Genetics); definitive (autosomal dominant, ClinGen) PMID:12552133 PMID:12730697; strong (autosomal dominant, Genomics England PanelApp); strong (autosomal dominant, Labcorp Genetics (formerly Invitae)) PMID:20073037 PMID:23776352; 1 more

Disease: hypercholesterolemia, autosomal dominant, 3
Identifier: MONDO:0011369
